GO term: mitotic spindle midzone assembly
Species: Candida dubliniensis CD36
Database: Gene Ontology annotations
Description: The cell cycle process in which the aggregation, arrangement and bonding together of a set of components forms the spindle midzone.
Identifier: GO:0051256
Synonyms: mitotic spindle midzone biogenesis; mitotic spindle midzone biosynthesis; mitotic spindle midzone formation; spindle midzone assembly involved in mitosis; spindle midzone biogenesis involved in mitosis; spindle midzone formation involved in mitosis
Parent terms: is a spindle midzone assembly; is a mitotic cell cycle process; part of mitotic spindle elongation; part of mitotic spindle assembly
Aspect: biological process
Evidence codes: IEA electronic annotation

Genes annotated directly (2):
- TUB4 (gamma-tubulin): acts upstream of or within, IEA
- KAR3 (Kar3p): acts upstream of or within, IEA
